Relations of Homo sapiens RAPGEF5 in curated interaction databases, through Pathway Commons

RAPGEF5 interacts with AGO2 (BioGRID) [PMID 31629934]; ANK1 (IntAct/BioGRID) [PMID 28514442, 33961781]; ANK2 (IntAct/BioGRID) [PMID 28514442, 33961781]; ANK3 (IntAct/BioGRID) [PMID 28514442, 33961781]; ATP2B2 (IntAct/BioGRID) [PMID 28514442]; CCDC88A (IntAct/BioGRID) [PMID 28514442, 33961781]; DCAF15 (BioGRID) [PMID 31452512]; DDHD2 (IntAct/BioGRID) [PMID 28514442, 33961781]; FLNC (IntAct/BioGRID) [PMID 28514442]; HERC1 (IntAct/BioGRID) [PMID 28514442, 33961781]; HSP90AA4P (IntAct) [PMID 28514442]; KCND3 (BioGRID) [PMID 17725712]; MAPK8IP2 (IntAct/BioGRID) [PMID 28514442, 33961781]; MRAS (BioGRID/HPRD) [PMID 10934204]; NCK1 (BioGRID) [PMID 8561895]; PDIA4 (IntAct/BioGRID) [PMID 30021884]; PHKA1 (BioGRID) [PMID 28514442, 33961781]; PIK3CA (BioGRID) [PMID 8561895]; PIK3CB (IntAct/BioGRID) [PMID 28514442, 33961781]; PLAC9 (IntAct/BioGRID) [PMID 21988832]; PLCG1 (BioGRID) [PMID 8561895]; PLEC (IntAct/BioGRID) [PMID 28514442, 33961781]; PPFIBP1 (IntAct/BioGRID) [PMID 28514442, 33961781]; PPP2R5D (IntAct/BioGRID) [PMID 28514442, 33961781]; PRKACB (IntAct/BioGRID) [PMID 28514442, 33961781].
RAPGEF5 interacts with PRKAR1B (IntAct/BioGRID) [PMID 28514442, 33961781]; RAP1A (BIND/BioGRID/HPRD) [PMID 10777494, 10934204, 15856025]; RAP2A (BioGRID/HPRD) [PMID 10777494]; RAP2B (HPRD) [PMID 10934204]; RICTOR (IntAct/BioGRID) [PMID 28514442, 33961781]; RIPK1 (BioGRID) [PMID 33961781]; TMEM253 (IntAct/BioGRID) [PMID 21988832]; TUBB1 (IntAct/BioGRID) [PMID 28514442, 33961781]; UBB (IntAct/BioGRID) [PMID 28514442, 33961781]; VANGL1 (IntAct/BioGRID) [PMID 21988832]; VIRMA (BioGRID) [PMID 29507755]; WNK1 (IntAct/BioGRID) [PMID 28514442, 33961781]; ZNHIT2 (IntAct/BioGRID) [PMID 28514442, 33961781].